Organism: Mus musculus
Source: Gene Ontology annotations
Aspect: biological process
Evidence codes: IMP mutant phenotype

Genes annotated directly (3):
- Atf2 (activating transcription factor 2): acts upstream of or within, IMP PMID:17767158
- Bmpr1a (bone morphogenetic protein receptor, type 1A): acts upstream of or within, IMP (occurs in myocardium) PMID:11854453
- Wnt11 (WNT family member 11): acts upstream of or within, IMP PMID:17767158

GO term: positive regulation of transforming growth factor beta2 production
Any process that activates or increases the frequency, rate, or extent of production of transforming growth factor-beta2.
Identifier: GO:0032915
Synonyms: positive regulation of TGF-B2 production; positive regulation of TGFB2 production; positive regulation of transforming growth factor-beta2 production; up regulation of transforming growth factor-beta2 production; up-regulation of transforming growth factor-beta2 production; upregulation of transforming growth factor-beta2 production
Parent terms: is a regulation of transforming growth factor beta2 production; is a positive regulation of transforming growth factor beta production
Regulates: positively regulates transforming growth factor beta2 production
